Organism: Rattus norvegicus
Source: miEAA, miRWalk GO mature

microRNAs (4):
rno-miR-1-3p, rno-miR-182, rno-miR-206-3p, rno-miR-96-5p

microRNA set: GO0003705 rna polymerase ii distal enhancer sequence specific dna binding transcription factor activity
